# GLIS1 (GLIS family zinc finger 1)

Organism: Homo sapiens
Source: ChEA3 tissue library, muscle
Content: genes co-expressed with the factor in samples of this tissue

Co-expressed genes (300):
LTBR, NADSYN1, ARHGAP22, TG, ALDH3B1, SLC9D1, NIBAN2, MGAT1, MAN2B2, RP11-529A4.4, SUMF1, DNAH5, CCBE1, MR1, SLC16A2, B3GNT9, CAPN5, UNC93B1, LOXL1, AOX3P, ERGIC1, VKORC1, GPR176, LAMP1, TMED3,
TNFRSF1A, TRADD, FCHSD1, CYBC1, MXRA8, TSKU, MCF2, AP1M1, EFEMP2, RCN3, MOSPD2, GBA1, RAB13, USP17L9P, MON1B, RP11-107P7.6, PSG7, LAYN, G6PD, MMP24OS, CUZD1, FUCA2, SHKBP1, SLC35B2, EIF2AK4,
VANGL1, ALG1, TM9SF1, EVC, GNB5, CLBA1, STXBP1, TRPV4, TSPAN4, LRP10, TRIP6, NPB, CPPED1, MVP, STAT6, DGKA, OR6C66P, DUX4L26, FIBCD1, ANO10, NUMBL, ANKRD13A, FGF5, SLC35A5, TSPO,
GYPE, HCFC2P1, LIMK1, CHN1, ECM1, RP11-100G15.7, CPT1C, TRAM2, SLC2A10, OSBPL5, SMIM43, CLMP, SCAMP4, TGFBR2, SLC25A43, SCN10A, TBC1D29P, KCNU1, BTG4, GAL3ST4, MMP17, PGLS, MFSD12, SLC45A1, SLC10A3,
AC092646.1, EMP3, PRDM8, TAGLN2, PCBP3, SHROOM1, HM13, BASP1, RAB34, SMG9, TCIRG1, PLEKHO2, CLIP3, EHD2, UPP2, MOB3A, AC152010.1, GALNS, VSTM5, PPM1M, MOCOS, STC2, POTED, IL10RB, CD151,
CHPF2, TSPAN5, AGBL2, SHC1, GOLGA8F, AC009237.8, BAX, SDF4, PGF, ATP8B3, HPS1, SYDE1, TPGS2, NR2F1, NUDT18, NQO1, CARS1, PEDS1, ZDHHC24, SLC2A9, LINC00933, HS1BP3, PSG9, NEK6, GNAI2,
TOR1A, FCRL4, WNT5B, RP11-163O19.8, MYO10, PABPC1P13, CT476828.20, NLRP13, TFE3, ERLIN1, ZAN, TMEM232, IRAK4, TSHZ3, TGFBI, SFXN3, ADAMTS2, CSF1, RP1-172B20.6, VWA3A, AC125634.1, USP17L22, SSTR1, TTPAL, TMEM115,
PSG6, TIPE3, AOX1, BCL2L1, FMN2, LRRC27, SLC39A13, CLEC11A, SNAI2, MRC2, CRTAP, CERCAM, NIPAL2, ABHD14B, CFAP157, TWSG1, MPG, NAGLU, GLYATL1, RNF24, HEXB, ABL1, CYLC1, RP11-331G2.6, CTSA,
CERS2, PTGER2, CTSC, SCN8A, AF165138.7, CORO1B, MYD88, MIPEPP2, FRG2DP, BEND6, PSG8, VIM, APMAP, DCAF8L2, AP5Z1, NIPAL3, TRIM22, COMT, IL17RA, RP11-80F22.8, TFPI, SCD5, APOBEC3C, VN2R3P, USP8P1,
CNOT12, APC2, SHISA5, CYB5R3, TCTN3, CD63, KCNS1, RP11-686D22.3, MYDGF, AP3B1, SMPD2, SMARCD2, SLC12A3, GAS2L1, TCHHL1, TTC7A, ITGB5, CDC25B, SGSH, CNP, CAMK2N1, PML, FMO10P, RP11-353J17.3, DNAJC22,
UBE2Z, GALNTL5, SMPD1, C1orf87, SH3GL1, FOXL1, ZNF365, STAT2, KDSR, BACE1, PI4K2A, ANTXR1, RSPRY1, OR2H1, SPATA31H1, CFAP299, MTND5P27, HORMAD2, KRT8P14, AP1S1, RNH1, VEGFC, SCN2A, RAB5C, NFE2L2,
KYNUP3, SRPX2, GRN, PLCD1, GCNT1, XPO6, CUBNP1, AC018755.16, ANKRD42, GTF2E2, SNX33, ARPC1B, DOK1, CDC42EP2, NLRP14, BRS3, AHRR, TMEM239, LMF2, DCBLD1, PLCB3, SPATA31D5P, CTTN, IGFBP4, CEP164
